Panel: Autonomic neuropathy
Species: Homo sapiens
Database: PanelApp Australia gene panels (green: diagnostic grade; amber: borderline; red: low evidence)
Description: This panel contains genes associated with autonomic neuropathy/dysautonomia, including genes associated with hereditary sensory and autonomic neuropathies (HSAN).
Parent terms: is a Autonomic Neuropathy

Genes on the panel (19):
- SCN11A (sodium voltage-gated channel alpha subunit 11): green, (monoallelic; OMIM# 615548 NEUROPATHY, HEREDITARY SENSORY AND AUTONOMIC, TYPE VII; HSAN7)
- LMNB1 (lamin B1): green, (monoallelic; OMIM# 169500 LEUKODYSTROPHY, DEMYELINATING, ADULT-ONSET, AUTOSOMAL DOMINANT; ADLD)
- PHOX2B (paired like homeobox 2B): green, (monoallelic; OMIM# 209880 CENTRAL HYPOVENTILATION SYNDROME, CONGENITAL; CCHS)
- SPTLC2 (serine palmitoyltransferase long chain base subunit 2): green, (monoallelic; OMIM# 613640 NEUROPATHY, HEREDITARY SENSORY AND AUTONOMIC, TYPE IC; HSAN1C)
- RETREG1 (reticulophagy regulator 1): green, (biallelic; Neuropathy, hereditary sensory and autonomic, type IIB, MIM# 613115; MONDO:0013142) PMID:19838196 PMID:24327336
- ATL3 (atlastin GTPase 3): red, (biallelic; # 615632 NEUROPATHY, HEREDITARY SENSORY, TYPE IF; HSN1F)
- WNK1 (WNK lysine deficient protein kinase 1): green, (biallelic; # 201300 NEUROPATHY, HEREDITARY SENSORY AND AUTONOMIC, TYPE IIA; HSAN2A)
- NGF (nerve growth factor): green, (biallelic; OMIM #608654 NEUROPATHY, HEREDITARY SENSORY AND AUTONOMIC, TYPE V; HSAN5)
- AAAS (aladin WD repeat nucleoporin): green, (biallelic; OMIM# 231550 ACHALASIA-ADDISONIANISM-ALACRIMA SYNDROME; AAAS)
- NTRK1 (neurotrophic receptor tyrosine kinase 1): green, (biallelic; OMIM# 191315 NEUROTROPHIC TYROSINE KINASE, RECEPTOR, TYPE 1; NTRK1)
- SCN9A (sodium voltage-gated channel alpha subunit 9): green, (biallelic; OMIM# 243000 NEUROPATHY, HEREDITARY SENSORY AND AUTONOMIC, TYPE IID, INCLUDED; HSAN2D,) PMID:23596073
- LIFR (LIF receptor subunit alpha): green, (biallelic; OMIM# 601559 STUVE-WIEDEMANN SYNDROME; STWS)
- ELP1 (elongator acetyltransferase complex subunit 1): green, (biallelic; Dysautonomia, familial, MIM# 223900; Riley-Day syndrome MONDO:0009131) PMID:11179008 PMID:11179021
- DST (dystonin): green, (biallelic; OMIM# 614653 NEUROPATHY, HEREDITARY SENSORY AND AUTONOMIC, TYPE VI; HSAN6) PMID:30371979 PMID:28468842
- PRDM12 (PR/SET domain 12): green, (biallelic; Neuropathy, hereditary sensory and autonomic, type VIII, MIM# 616488; MONDO:0014662) PMID:26005867 PMID:33789102
- GMPPA (GDP-mannose pyrophosphorylase A): green, (biallelic; Alacrima, achalasia, and impaired intellectual development syndrome (MIM# 615510))
- MADD (MAP kinase activating death domain): green, (biallelic; OMIM# 619004 DEEAH SYNDROME; DEEAH)
- SPTLC1 (serine palmitoyltransferase long chain base subunit 1): green, (monoallelic; OMIM# 162400 NEUROPATHY, HEREDITARY SENSORY AND AUTONOMIC, TYPE IA; HSAN1A)
- DBH (dopamine beta-hydroxylase): green, (biallelic; OMIM# 223360 ORTHOSTATIC HYPOTENSION 1; ORTHYP1) PMID:21209083 PMID:11857564
